Organism: Homo sapiens
Source: Probes & Drugs

Targets (14):
- DRD3 (dopamine receptor D3): biochemical pActivity 6.3
- GSK3B (glycogen synthase kinase 3 beta): cellular pActivity 4.64
- HTR1A (5-hydroxytryptamine receptor 1A): biochemical pActivity 5.46
- PIM2 (Pim-2 proto-oncogene, serine/threonine kinase): inhibitor; biochemical pActivity 10.0
- CYP3A4 (cytochrome P450 family 3 subfamily A member 4): biochemical pActivity 5.2
- ADRA1A (adrenoceptor alpha 1A): biochemical pActivity 5.6
- DRD1 (dopamine receptor D1): biochemical pActivity 6.3
- DRD4 (dopamine receptor D4): biochemical pActivity 6.3
- MAP4K4 (mitogen-activated protein kinase kinase kinase kinase 4): cellular pActivity 5.24
- KCNH2 (potassium voltage-gated channel subfamily H member 2): cellular pActivity 5.57
- DRD5 (dopamine receptor D5): biochemical pActivity 6.3
- DRD2 (dopamine receptor D2): biochemical pActivity 6.3
- PIM3 (Pim-3 proto-oncogene, serine/threonine kinase): inhibitor; biochemical pActivity 10.7
- PIM1 (Pim-1 proto-oncogene, serine/threonine kinase): inhibitor; biochemical pActivity 10.52

Compound: GDC-0339
